Organism: Homo sapiens
Source: miEAA, miRTarBase mature

microRNAs (21):
hsa-miR-1199-5p, hsa-miR-1234-3p, hsa-miR-2114-3p, hsa-miR-3199, hsa-miR-3529-5p, hsa-miR-379-5p, hsa-miR-423-5p, hsa-miR-4293, hsa-miR-4451, hsa-miR-4485-3p, hsa-miR-4650-3p, hsa-miR-4652-5p, hsa-miR-4740-5p, hsa-miR-6751-3p, hsa-miR-6823-3p, hsa-miR-6857-3p, hsa-miR-6873-5p, hsa-miR-7107-5p, hsa-miR-744-5p, hsa-miR-8052, hsa-miR-887-3p

microRNA set: TDRKH
